Organism: Homo sapiens
Source: DisGeNET, all sources
Class: Disease or Syndrome

Score 0.3 or more (1):
- GUCY1A1 (guanylate cyclase 1 soluble subunit alpha 1)

Score 0.1 to 0.3 (4):
- HMOX1 (heme oxygenase 1)
- MFN2 (mitofusin 2)
- DNM1L (dynamin 1L)
- FIS1 (fission, mitochondrial 1)

Score below 0.1, mostly text-mined (51):
ACE, NOS3, REN, EGLN1, ADRB2, CYP11B2, HSPA4, VEGFA, ACYP2, AGT, AGTR1, CYBA, EDN1, NR3C1, GSTP1, HIF1A, TH, SFTPA2, ACTB, ACVRL1, BMP2, BMPR2, CFTR, EDNRA, EPAS1,
GAPDH, GNB3, HSPA1A, HSPA1B, HSPA1L, IL1R1, IL4, IL6, NR3C2, MT-ATP6, MT-ND2, MT-ND3, MT-ND5, NFYC, SERPINE1, SLC6A4, SULT1A1, TIMP3, VWF, IL1R2, APLN, RTEL1, MIR124-1HG, LINC-PINT, SFTPA1,
POTEF

Disease: High altitude pulmonary edema
UMLS: C0340100
